negative regulation of osteoclast proliferation
Canis lupus familiaris, Gene Ontology annotations

Any process that decreases the rate, frequency, or extent of the multiplication or reproduction of osteoclasts, resulting in the expansion of an osteoclast cell population.

Identifier: GO:0090291
Parent terms: is a negative regulation of leukocyte proliferation; is a regulation of osteoclast proliferation
Regulates: negatively regulates osteoclast proliferation
Aspect: biological process
Evidence codes: IEA electronic annotation

Genes annotated directly (2):
- PHF7 (PHD finger protein 7): involved in, IEA
- GREM1 (gremlin 1, DAN family BMP antagonist): involved in, IEA
